# Lpt (Lost PHDs of trr)

Organism: Drosophila melanogaster
Source: TFLink, small- and large-scale evidence

Targets (1295):
CG17090-RA, RpS29, LysRS, THADA, CG5180, CG6695, Ssdp-RB, Pep, BCL7-like, msi, Apc, Smox, apolpp, hppy, CG3038, CG33017, Dok, RpL34b, ana1, RpS5a, l(2)34Fd, Sgt, Uba5, mod, Sc2,
CG42374-RA, Sar1, CG46281, CG6805, grn, Ltn1, CG32473-RB, E3, hng1, CG9300, Obp99b, Rfx-RA, RpS8, beta-PheRS, Roc2, Rab14, RpLP2, Msp300, l(3)87Df, Ripalpha, Fbl6, Spc105R, Pli, kuk, Cdk12,
CG12851, ctrip, Brd7-9, Elp2, CG11123, CG31041, retm, KLHL18, pygo, Polr2F, CG4707, l(3)05822, l(2)05714, Neos, dro6-RA, CG13625, osa, mld, skpB-RA, DAAM, cdi-RA, CG2246, ph-d-RB, RpS18, CG11138-RC,
Wdr62, CG11885, CG14292-RA, CG8185, CG3253, RhoBTB, CG8507, spag, CG32625, Nop17l, Nup98-96, Mkrn1, Ziz, numb, gdl, Atg5, ND-18, CG11360, Rab26, mts, Tom40, Zwilch, Rad23, Boot, Syn2-RE,
RpS13, Polr1D, Hel89B, CG8281, Pss, jagn, okr, CG18428, AnxB11, l(2)tid, Arf6, Nedd4, AlstR-RB, CG32473-RA, CG13185, Shmt, Keap1, E(spl)mbeta-HLH, CG11248, Set2, BBS1-RA, CG7789, Fibp, CG1998, RpL27A,
CG8312, CG42516, Trs31, MESR4-RB, Nuf2, Nf1, RpL24-like, Sry-delta, Ran, alph-RE, scny, CG10516, Ubc6, PMCA, Nelf-E, CG9609, ph-p, lap, cdi, sty, Alp12, snRNP-U1-C, Ns1, caup, CkIalpha,
mthl1, CG8195, RpL18A, CG7600, snRNP-U1-70K, Patronin, crok, Snoo-RD, BORCS6, CG31141, RpL23, CG31638, Fancm, CG34015, coro, RpL4, raskol, CG11779-RA, zf30C, crp, AMPdeam, wts, Rrp6, chif, mad2,
syndapin, Pp1-87B, tej, Abl, CG3505, psq, Rack1, CG42340, kcc, Lk6, Arf4, slmb, DnaJ-60, NUCB1, Mybbp1A, Usp47, CG3641, Trl, pps-RA, Brr2, Nup93-1, rg, alpha-catenin-related-RA, POSH, RpS23,
Socs16D, CG32573-RA, tlk-RC, Ranbp21, CG12236, Ptp61F, CG6937, CG6707, frj, Ip6k, Lerp-RA, TSG101, RpL27, Socs36E, Tango9, Ptp52F, dve, RpL32, eff, CG14223, CG9344, CG9107, Vsx2, CG17681-RA, CheA56a,
Blos4, HP5-RB, Ctr1A-RA, HP5, Past1, Grip84, Taf9, CG17807, EndoA, Snx3, UQCR-C2, Rh5, Elys, CG1486, Tlk, Gef26-RC, CdGAPr, Upf2, m-cup, Arms, dup, SRPK-RC, px-RC, c12.1, Gug,
CG12025, CG7841, CG6420, cad, CG18278, Nrg, emb, Spt5, Gen, Fak, CG33017-RB, CG10898, CG33232-RA, CG6962, CG11872-RA, Dip-C, HmgZ, Rfx, mRpL34, pre-mod(mdg4)-N, 14-3-3zeta, Unc-76, lobo, GstE14, CG11779,
IFT52, mib1, por, IntS2, CG31626-RB, CG10947, Git, Prosbeta7, CG17681, kibra, CG8026, LPCAT, Pngl, eIF3l, CG13165-RA, CG42512, CG10466, Hexo2, brv3, MED19, oys, pnt, btn-RA, Bin1, CG32425,
Sc2-RA, Nup75, Tusp-RC, lace, CG1416, CG16974-RA, c12.2, trx, Aats-lys-RC, CG34033, BBS1, pkaap, CG1809, eIF3b, CG3407, CG13014, lwr, Uch-L5, Rtc1, TfIIS, plu, RhoGDI, CG6961, mei-S332, Ipp,
eEF2, C3G, O-fut1, CG15912, Plc21C, CG15744-RA, Vti1a, NiPp1, Arl4, Ube4B, CG2211, fuz, Sox14, Acat2, CG33260-RC, vas, Rim2, CG8939, CG5275, btn, dmrt93B, Idh3g, S6KL, tank, pzg,
Ide, vret, Past1-RB, krz, Usp12-46, CG15747, aPKC, Isha, eIF3a, CG13531, Or9a, RpS25, mld-RA, EndoGI, Prosalpha5, Fsn, gdl-ORF39, sofe, vg, Sap30, CG30394, Sec61alpha, msn, dgt3, cal1,
Z600, CycC, CG32306-RD, nxf4, ND-B17, Mms19, CG8435, Drp1, CG17841, CG31368, CG4041, CG11180, Ubi-p63E, colt, RYBP, Crtc, Iru, CG4619, mRpL10, jog-RB, Bre1, Rtnl1-RD, CG32263-RA, Ars2, CG30338,
Pp2C1, CG42568, fs(1)h, dos, CG4927, Cyp1, CG14965, cmb, CG34033-RA, NAT1, cic, msi-RB, Remo, ire-1-RC, Skp2, Pbp49, DnaJ-H-RB, cg-RF, scrib, scra, CG15111, ric8a, CG1888, sax-RA, CG10283-RB,
eas, Rabex-5, l(3)73Ah, CG11247, CG18659, ctp, sra, CG10171, Septin1, CG8089, RpL17, Hsp83, Sfxn2, PIG-A, Cdc5, CASK, CG8031, HmgD, Nop56, CG32626-RD, Drsl6, CG31688, MED4, poe, prage,
1, mim, Pxt, unc-119, Ssdp, opa1-like-RA, BcDNA.GH03108, Dhc64C, sta, CG15118, Snoo, Nuak, Cypl, Pfdn6, CG11873-RA, Buffy, MFS16, Dgkepsilon, CG32573, Rpn6, Evi5, MESR6, pbl, CG16753, Slh,
Sxl, CG32473-RC, NdufV3, Datp, RpS15Aa, Arfip, inc, CG7985, Cyp40, Mfap1, ATPsynD, CG18659-RA, Sik3, Lis-1, Prosbeta3, RhoGAP54D, CG5104, Dronc, Usp15-31, PRL-1, Lint-1, Pak, CG14292, Mtap, Lac,
Ugt316A1, mbt, Tsen34, mRpS11, CG12219, RpL11, CSN7, Rpn2, CG31100, cert, Efa6, N, AstA-R1, GCC185, mRpL50, Etf-QO, Trmt6, Zyx, Tsp86D, CG6276, CanB2, garz, CG3662, Etfb, Vrp1,
pre-mod(mdg4)-O, Bicra, Mfe2, CG13366-RB, Cals, Arc42, CG10467, COX7C, Polr2A, Or67b, gro, Trf, MED9, Polr2H, dgt1, alphaTub84B, CG30015, E(Pc), RpL3, Ero1L, Cpes, Neb-cGP, bbc-RB, ras, Idh3b,
Mad1, CG42306, Ncoa6, Rab21, Jra, CG34200, Tnpo-SR, Spt6, nclb, Mal-A5, CG8841, FBXO11, CG4678, CG10874-RB, CG15120-RA, Vamp7, Bro, Vha55, spen, bonsai, CG14795, CG11362, cuff, hpo, schlank,
BBIP1, CG9799, Non1, CG1317, Srp14, CG1103, Atg1, CG9875, CG17977, opa, ash1, CG32767, Srp54, CG13762-RB, CG2186, AGO1, Rbp2-RB, CG13339-RA, CG33155, hiw, r-l, CG13692, CG30122-RB, Pabp2, pnut,
RpL5, Eip63E, wkd, CtBP, Tmem214, Pc, CG31998-RA, CG14235-RA, NaCP60E, Rab18, bocks, AP-2mu, tefu, CG30387-RG, Pax-RF, Chchd2, ball, CG1575, Prosalpha3, CG33635-RA, PEK, CG32428-RA, trh, stv, mip120,
G9a, Gint3, RNASEK, anne, Rpt3, Hydr1, wech, CG4049, Cerk, CG14252, Hrs, oc, wake, CG17490, CG12945, CG3744, meigo, CG13623, pcm, rdx, Usf-RB, CG15514, Phf5a, ey, Dd,
stc, 312, CG8993, CG33260-RB, Drat, Uba1, Su(var)2-HP2, ci, CG5276, CG9922, IPIP, Paip1, CG1648, Nprl3, CG2790, Dark, Nep7, dco, CG31626, CG6340, CG15536, Asator, Pgi, CG3198, Mpcp2,
ND-B18, beta-Spec, Khc, CG10283, CG2993, CG1360, P5cr, Sirup, GatA, GC1, lgs, CG15877, rtv, RhoGAP19D, CG14244, CG2889, CG13689, ph-d, mTerf3, Ns2, Usp5, CG46280, PlexB, D19A, fl(2)d,
CG3726, Diap1, Mbs, RpL30, HtrA2, CG11180-RA, CG5056, Sep4-RG, tos, Surf6, CG33635, CG31441, Usf, Ras64B, puc, upSET, Cand1, TfIIA-L, Srrm1, kkv, CG3764, Gclc, ear, RpLP0-like, bug,
cindr, NaPi-III, CanA-14F, Mcm10, BCAS2, Mbs-RA, Sdc, pcs, Syx1A, sgll, RpLP1, dbeta3GnT, cype, RpS20, SMC1, loco, CG34355, CG33932, Rop, HINT1, mip40, CG1074, Daxx, mRpS16, Ilk,
Nap1, DnaJ-H, CG2059, PCNA2, Hers, CG10602, CG12848, Nrx-IV, CrebB, l(2)05714-RB, Rala, pico, myo, ERp60, spin, Tango5, MFS10, CG10694, Rexo5, Hr39, CG7275, CG9175, CG1902, CG12065, CG2875,
TfIIA-S, mys, Dyrk3, Max, ORF1, CG3500, SNRPG, cn, BtbVII, Rcd4, ClpX, Cul5, Akt, ckn, porin, CG8908, CG30059, CG30016, Grip91, fzr, mei-P22, CG32679, Rrp6-RB, CG10874, rod,
RhoGAP92B, Snapin, Drep-2-RC, Nipsnap, CG1812, CG5569, mats, MED21, Mur11Da, imd, step, Su(H), Atg8a, Nup205, CG13800-RA, CG8187, oaf, dsd-RA, DPCoAC, spoon, Opa1, Jupiter, Eip74EF, Ugt303B2, CG8173,
CG13605, Vrp1-RE, pps, CG1738, swa, Rint1, CG8155, Syn2, CG16903, RpS10a, Su(z)12, mRpL55, CG7386, Crk, CG10859, mms4, cac, CG8004, CG6583, CycG, RpL41, RpL36, Hsc70-4, CG1677, CG18766,
Slbp, prominin-like, Sulf1, Bacc, Tbc1d8-9, ClC-c, bol, kst, eIF4H1, eIF4G1, CG3894, CG3408, unc-4, aurA, Drep2, ast, mirr, Gga, Prp4k, CG42360, MED20, Vha26, CG10646, SRPK, alien,
CG9281, RpL8, CG11699, CG6418, crb, chb, arr, HemK2, SelR, Pglym78, Scgbeta, Dlc90F, Usp16-45, Ctr1A, HP1c, RhoGAP100F, Unc-115a, CG45085, Zdhhc8, Snx27, CG1440, pre-mod(mdg4)-AA, H15, CysRS-m, Sap130,
slmo, CG33558-RA, CG33203, Miga, lute, CG18428-RA, CG9356, mmy, CG17735-RB, Med, ND-B17.2, PIG-B, mor, 3, sax, COX7AL2, Cks30A, RpS27, Rab21-RC, Mgat4a, Klp98A, CG9752, COX5B, Tusp, CG15120,
Chro, CG12213-RB, Map205, Cyt-b5, CG10260-RB, CG14762-RA, fs(1)N, noi, Hakai, Nup54, kuk-RB, polo, CG14657, FeCH, Rab35, Doa, PolI, Lerp, CG13087-RA, CG11870-RC, ftz-f1, Ube3a, Galk, WASp, Ufd1,
NANS, kkv-RC, CG32705, salm, CG11882, RpS3A, CG31126, UQCR-11, JIL-1, mbc, CG1578, Rilpl, Vps50, CG11980, ena, bbc, BTBD9, CG6983, xmas, CG6428, Ent2, CG11779-RB, MBD-like, glu, Rpn9,
Eph, Pi3K21B, ox, Fis1, EloB, dbr, lig, RpL19, l(2)k10201, CG32767-RB, DnaJ-1, CG5114, CG17078, CG32473, Cadps, RpL35-RA, D19B, Spt20, Usp10, CG17186, ND-ACP, simj, Rtnl1, Kdm5, alph,
Hsp68, Vha36-1, RpL23A, spirit, tws, toy, Hipk, mid, Cdk9, RpL14, RhoGEF4, spg, jigr1, ave, Tis11, GCS2alpha, Septin4, katanin-60-RA, bur-RA, Clic, eIF2beta, CG17689-RA, CG4949, CG32782-RC, CG3364,
rudhira, CG11089, CG5134, mindy3, CG31381-RA, mRpL11, Tsp26A, CG5715, CG17746, CG7006, CG14762, CG12974, CG31125, Tapdelta, CkIIbeta, ppk5, klar, Nep3, nudE, Fmr1, RpL35, spdi, Ire1, Pax, CG4174,
CG31381, Rpp20, CG9171, Dp, Arpc5, Not1, muc, SRPK-RA, CG3776, CG3918, RpL6, dj-1beta, Meltrin, CG11122, Taf4, stx, CG32436, CG30122, pod1, CG8927, CtsB, HemK1, loj, CSN8, CG6685,
CG14656-RA, CG32428, CG5068, CG10366, shot, CG15601, CG9469, Dlic, Camta, sax-RB, stl, LeuRS-m, ari-2, CG7110, CG34039-RA, alpha-Catr, larp, Etl1, Socs16D-RA, nocte, rumi, hth, CheB42c-RA, CG14969, tef,
eIF4EHP, fdl, RfC4, Galphao, Sec61beta, SRPK-RB, UQCR-C1, Pi4KIIIalpha, CG34203, CG16974, Als2, CycB, solo, CG14710, btd, msl-3, sgl, Rpn1, jp, gukh, tara, Diap2, RpS11, CG1571, Sirt1,
CG16787, UQCR-Q, CG10467-RA, wdb, l(2)k14505, Mcm6, Kat60, Edem2, CG17271, l(3)psg2, zpg, Pits, CG13339, CG43293, CG4820, CG31898, baz, CG7029, sba, CG1172, px, BcDNA.GH08789, CG4853, Shc, COX6B,
bwa, ChLD3, ABCD, Hel25E, Drsl1, Hecw, Not1-RE, CG17249, CG5510, Spc105R-RA, car, jvl, smo, icln, mRpL53, SNF4Agamma, Taf6, Ssu72, CG7997, pll, CIAPIN1, EcR, S, CG31041-RA, CG7943,
CG42361, Rac1, CG14966, CG13392, CG32679-RA, yrt, RpL37-1, vih, CG15465, eEF1alpha1, Mob2, sl, CG10418, Rpn10, HBS1, Hmgcr, Rpn7, bur, chm-RA, CG13876-RA, Smyd4-4, wcy, CG12213, Lam, Srp54k,
stas, PpV, CG1792, NitFhit, galla-2, Actbeta, CG42700, cyst, Srp14-RB, Adar, Tbp, IntS12, Tpc1, rdog, RpS15, milt, CG6409, SkpB, RpL18, Dg, Txl, Ark-RB, cg, CG7227, Anp32a,
Coa7, CheB42c, Jarid2, CG5793, CG42361-RA, lin, CG41623-RA, CG13893, PolQ, nsl1, dom, CG31998, Eph-RC, Ssl1, grnd, CG13876, dsd, Dp1, Marf, AP-1mu, CG10375, mbc-RA, Sting, CG12194, CG6465,
Svil, vls, ced-6, Sara, Rae1, RhoGAP93B, bun, Hus1-like, p47, Cnx99A, Adss, CG1233, His2Av, CG8132, Tailor, Root, Tpst, PDZ-GEF, RpL7, Lamp1, BicD, pim, CG17721, CG6833, Det,
CG10576, Mnn1, Tab2, Hgsnat, otp, RFeSP, Nup62, Cyt-c-p, Bdbt, Deaf1, chm, hang, CG31126-RA, mRpL13, CG46311, MESR4, Hmbs, Nup37, Gk1, Dhpr
